GO term: NAD+-protein-aspartate ADP-ribosyltransferase activity
Species: Bos taurus
Database: Gene Ontology annotations
Description: Catalysis of the reaction: L-aspartyl-[protein] + NAD+ = 4-O-(ADP-D-ribosyl)-L-aspartyl-[protein] + nicotinamide.
Identifier: GO:0140806
Parent terms: is a NAD+-protein mono-ADP-ribosyltransferase activity
Aspect: molecular function
Evidence codes: IBA biological aspect of ancestor; IEA electronic annotation; ISS sequence or structural similarity

Genes annotated directly (4):
- PARP1 (poly(ADP-ribose) polymerase 1): enables, ISS; IBA; IEA
- PARP16 (poly(ADP-ribose) polymerase family member 16): enables, IEA
- PARP2 (poly(ADP-ribose) polymerase 2): enables, IBA; IEA
- PARP6 (poly(ADP-ribose) polymerase family member 6): enables, IEA
